Organism: Mus musculus
Source: miEAA, GO Annotations indirect mature

microRNAs (1):
mmu-miR-324-3p

microRNA set: sneeze reflex (GO:0160023)
